gga-miR-1677-3p
Gallus gallus, miRDB v6.0

Method: targets predicted by MirTarget, scored from 50 to 100; a score above 80 is most likely real

Predicted targets, score 80 to 90 (53):
- NUBP2 (nucleotide binding protein 2)
- RTRAF (RNA transcription, translation and transport factor)
- UBE3A (ubiquitin protein ligase E3A)
- CLOCK (clock circadian regulator)
- RIN3 (Ras and Rab interactor 3)
- LPIN1 (lipin 1)
- LCT (lactase)
- GPR78 (G protein-coupled receptor 78)
- PTDSS2 (phosphatidylserine synthase 2)
- GRIN2A (glutamate ionotropic receptor NMDA type subunit 2A)
- COL9A1 (collagen type IX alpha 1 chain)
- FANCL (Fanconi anemia complementation group L)
- RUNDC3B (RUN domain containing 3B)
- TCF12 (transcription factor 12)
- SLC4A10 (solute carrier family 4 member 10)
- SPAM1 (sperm adhesion molecule 1)
- PRKCA (protein kinase C alpha)
- EP400 (E1A binding protein p400)
- MTHFD1 (methylenetetrahydrofolate dehydrogenase, cyclohydrolase and formyltetrahydrofolate synthetase 1)
- N4BP2L1 (NEDD4 binding protein 2 like 1)
- SRPK2 (SRSF protein kinase 2)
- ZCCHC8 (zinc finger CCHC-type containing 8)
- RELCH (RAB11 binding and LisH domain, coiled-coil and HEAT repeat containing)
- PDXK (pyridoxal (pyridoxine, vitamin B6) kinase)
- SLC25A26 (solute carrier family 25 member 26)
- CDCP1 (CUB domain containing protein 1)
- LYPD1 (LY6/PLAUR domain containing 1)
- NEDD4L (NEDD4 like E3 ubiquitin protein ligase)
- CEP290 (centrosomal protein 290)
- AGMO (alkylglycerol monooxygenase)
- TMEM70 (transmembrane protein 70)
- SHANK2 (SH3 and multiple ankyrin repeat domains 2)
- ABCC1 (ATP binding cassette subfamily C member 1)
- ATXN1L (ataxin 1 like)
- FOXI2 (forkhead box I2)
- TMEM97 (transmembrane protein 97)
- GPALPP1 (GPALPP motifs containing 1)
- AHCTF1 (AT-hook containing transcription factor 1)
- KIAA1328 (KIAA1328)
- HDHD5L (haloacid dehalogenase like hydrolase domain containing 5 like)
- POT1 (protection of telomeres 1)
- SENP8 (SUMO/sentrin peptidase family member, NEDD8 specific)
- PHF21A (PHD finger protein 21A)
- KCNJ13 (Potassium inwardly rectifying channel subfamily J member 13)
- TBK1 (TANK binding kinase 1)
- SLC39A10 (solute carrier family 39 member 10)
- POLR2K (RNA polymerase II subunit K)
- KLF12 (Kruppel-like factor 12)
- PCNP (PEST proteolytic signal containing nuclear protein)
- TLDC1 (TBC/LysM-associated domain containing 1)
- AGA (aspartylglucosaminidase)
- MMD (monocyte to macrophage differentiation associated)
- DLG2 (discs large MAGUK scaffold protein 2)

Predicted targets, score 90 to 100 (28):
PLXNA4, RND3, ANKRD12, TMEM161B, CLINT1, GCM1, TUBAL3, PPP1R16B, DNAJA1, GRTP1, BEND4, HSPA13, DTL, DIS3L, PUM2, JPH1, UNC119, ANGPTL4, INO80D, RBBP8, METTL8, DZIP1, LYRM9, RBPJ, EPC1,
USP30, TNPO1, RNASET2

Transcript models since retired from RefSeq, score 80 or more (56):
NM_001030605, XM_003641316, XM_004937602, XM_004937604, XM_004941878, XM_004949000, XM_004949224, XM_004949225, XM_015273517, XM_015274753, XM_015274758, XM_015275638, XM_015275642, XM_015275644, XM_015276090, XM_015276092, XM_015276399, XM_015276824, XM_015277301, XM_015277526, XM_015277771, XM_015277974, XM_015278828, XM_015280903, XM_015281552,
XM_015282967, XM_015283530, XM_015283736, XM_015283993, XM_015284062, XM_015284065, XM_015284823, XM_015285474, XM_015286424, XM_015286425, XM_015286426, XM_015286428, XM_015286429, XM_015286430, XM_015286431, XM_015286432, XM_015286882, XM_015286883, XM_015286885, XM_015286886, XM_015286887, XM_015286888, XM_015286890, XM_015287494, XM_015287751,
XM_015290375, XM_015292700, XM_015293738, XM_015293739, XM_015300112, XM_420120
